# palmitoleoyltransferase activity

Organism: Caenorhabditis elegans
Source: Gene Ontology annotations
Aspect: molecular function
Evidence codes: IBA biological aspect of ancestor; IEA electronic annotation; ISS sequence or structural similarity

Catalysis of the transfer of a palmitoleoyl group, a 16-carbon monounsaturated fatty acid (C16:1), to an acceptor molecule.

Genes annotated directly (1):
- mom-1 (Protein-serine O-palmitoleoyltransferase porcupine): enables, IEA; ISS; IBA; ISS PMID:9288750

Identifier: GO:1990698
Parent terms: is a acyltransferase activity, transferring groups other than amino-acyl groups
